dilated cardiomyopathy 2D
Drosophila melanogaster, Alliance of Genome Resources disease annotations

A dilated cardiomyopathy that is characterized by neonatal onset of severe cardiomyopathy, with rapid progression to cardiac decompensation and death unless the patient undergoes heart transplantation and that has material basis in homozygous or compound heterozygous mutation in the RPL3L gene on chromosome 16p13.

Identifier: DOID:0081160
Synonyms: CMD2D
Parent terms: is a autosomal recessive disease; is a dilated cardiomyopathy
Evidence codes: IEA electronic annotation

Associated genes (1):
- RpL3 (Ribosomal protein L3): implicated via orthology, IEA based on RPL3L (Hsa)
